# Pindolol

Organism: Homo sapiens
Source: Enrichr library IDG Drug Targets 2022
Set type: protein targets of a drug or compound
Resource: https://drugcentral.org/

Genes (10):
ADRB1, ADRB2, ADRB3, HTR1A, HTR1B, HTR1D, HTR1F, HTR2A, HTR2B, HTR2C
